Organism: Xenopus tropicalis
Source: Gene Ontology annotations
Aspect: biological process
Evidence codes: IBA biological aspect of ancestor; IEA electronic annotation

Genes annotated directly (3):
- elovl2: involved in, IBA
- elovl4: involved in, IBA
- MGC115163 (hypothetical protein MGC115163): involved in, IBA

Genes annotated directly: acts upstream of or within, IEA | involved in, IBA (5):
elovl6, elovl7, elovl1, elovl3, elovl5

GO term: fatty acid elongation, monounsaturated fatty acid
Elongation of a fatty acid chain into which one C-C double bond has been introduced.
Identifier: GO:0034625
Parent terms: is a fatty acid elongation, unsaturated fatty acid
